# spondyloepiphyseal dysplasia, Holling type

Organism: Rattus norvegicus
Source: Alliance of Genome Resources disease annotations
Evidence codes: IEA electronic annotation

A spondyloepiphyseal dysplasia characterized by disproportionate short stature and abnormalities of both the axial and appendicular skeleton with epiphyseal anomalies most prominent that has material basis in homozygous mutation in the BNIP1 gene on chromosome 5q35.

Associated genes (1):
- Bnip1 (BCL2 interacting protein 1): implicated via orthology, IEA based on BNIP1 (Hsa)

Identifier: DOID:0070825
Synonyms: SEDH
Parent terms: is a autosomal recessive disease; is a spondyloepiphyseal dysplasia
